microtubule cytoskeleton organization (GO:0000226)
Drosophila melanogaster, FlyEnrichr library GO Biological Process GeneRIF

Set type: genes linked to the term through PubMed papers that mention both

Genes (13):
Sac1 ct shot kn Atf3 Klp61F CYLD Fas2 crb SAK cnn rst 192347
